Gene set: TG(22:1(13Z)/20:5(5Z,8Z,11Z,14Z,17Z)/22:1(13Z))
Species: Homo sapiens
Database: Harmonizome dataset HMDB Metabolites of Enzymes
Link: http://www.hmdb.ca/metabolites/HMDB51850
Set type: metabolite
Association: protein-metabolite associations by manual literature curation
Measurement: association by literature curation

Genes (34):
APOA1 APOA4 APOA5 APOB APOC3 APOE CD36 CEL CES1 CETP CPT1A CPT1B CPT2 DGAT1 DGAT2 LIPA LIPC LIPE LIPF LIPG LPL MGLL MOGAT1 MOGAT2 MOGAT3
MTTP P4HB PLB1 PNLIP PNLIPRP1 PNLIPRP2 PNPLA3 PNPLA4 SLC27A1
